Gene set: MFT1
Organism: Saccharomyces cerevisiae
Source: YeastEnrichr library PPI Hubs BioGRID 2018
Set type: interaction partners of the named gene

Genes (51):
SNF1, PRP16, GIS1, CMK1, MFT1, CPR7, VAM6, ATG17, GPB2, TEF4, CBC2, TOP2, PRP22, MPT5, DLS1, YCK1, PKH3, GIS2, SSA1, HPR1, KATNAL1, CAF40, THO2, ESA1, BUD27,
OLA1, CDC28, NOT3, GBP2, SUB2, ELM1, PHO85, HRB1, KSP1, ATG1, RPN2, YRA1, ULS1, CCR4, KCC4, SSB1, MLP2, CDC36, SRP1, SSA2, TEX1, RPS4A, ATP2, DHH1, THP2,
IMD3
